positive regulation of MyD88-dependent toll-like receptor signaling pathway
Sus scrofa, Gene Ontology annotations

Any process that activates or increases the frequency, rate, or extent of MyD88-dependent toll-like receptor signaling pathway.

Identifier: GO:0034126
Synonyms: positive regulation of MyD88-dependent TLR signaling pathway; positive regulation of MyD88-dependent toll-like receptor signalling pathway
Parent terms: is a positive regulation of toll-like receptor signaling pathway; is a regulation of MyD88-dependent toll-like receptor signaling pathway
Regulates: positively regulates MyD88-dependent toll-like receptor signaling pathway
Aspect: biological process
Evidence codes: IEA electronic annotation

Genes annotated directly (1):
- CCDC134 (coiled-coil domain containing 134): involved in, IEA
